# Cortical diaphyseal thickening of the upper limbs

Organism: Homo sapiens
Source: Human Phenotype Ontology gene annotations

Genes with this phenotype in their diseases (2):
- GPR101 (G protein-coupled receptor 101): Acromegaly (ORPHA:963, very frequent)
- AIP (AHR interacting HSP90 co-chaperone): Acromegaly (ORPHA:963, very frequent)

Identifier: HP:0003859
Parent terms: is a Anomaly of the upper limb diaphyses
